HOXC8 (homeobox C8)
Homo sapiens, TransmiR v3, ChIP-seq

Level 1: binding at a predicted promoter (1):
- hsa-mir-12136

Level 2: binding at a promoter supported by high-throughput data (1):
- hsa-mir-4485
